# CBX2 27304074 Chip-Seq ESCs Mouse

Organism: Mus musculus
Source: Enrichr library ChEA 2022
Set type: target genes near binding peaks of a transcription factor in ChIP experiments
Resource: https://maayanlab.cloud/chea3/

Genes (609):
Aacs, Abhd3, Actrt1, Adam29, Adamtsl1, Adarb2, Adcy5, Adcyap1, Adrb1, Aga, Aipl1, Akna, Alcam, Aldh1a2, Alkbh5, Alx1, Alx3, Alx4, Amot, Ankmy1, Ankrd16, Ankrd7, Ano5, Apaf1, Aph1a,
Arhgef4, Arhgef9, Arl14, Arl6, Arrdc3, Arx, Asap2, Asb9, Atf2, Atoh1, Atp1b4, Axin2, B3galnt2, B3galt2, B3gat1, Bahcc1, Bahd1, Barhl2, Barx1, Barx2, Bcan, Bcl11a, Bcor, Bhlhe23, Bicd2,
Bmi1, Bmp7, Brwd3, Bsg, Bsph1, Bsx, C1ql1, C1ql2, Cables1, Cacna1e, Camk2d, Casp1, Casp14, Casz1, Cbll1, Cbln1, Cbx4, Cbx8, Ccdc150, Ccdc85a, Ccnd2, Cdh10, Cdh11, Cdh2, Cdh22,
Cdh4, Cdh8, Cdk5r2, Cdk5rap2, Cdk8, Cdkn2a, Cdkn2c, Cdx2, Cebpa, Chchd3, Chl1, Chrdl1, Cited2, Cldn8, Cnnm3, Cntn5, Cntn6, Col11a1, Col2a1, Col4a2, Commd3, Cox7b2, Cox7c, Crlf1, Crmp1,
Cryba2, Csmd3, Csnk1g3, Ctag2, Ctsc, Cwc22, Cyp26b1, Dach2, Dbx1, Dcaf12l2, Ddx18, Ddx20, Dedd2, Dhh, Dhx15, Dll4, Dlx1, Dlx2, Dlx6, Crp, Dmbx1, Dmd, Dmrt2, Dmrt3, Dmrta2,
Dnajc22, Dner, Dpf3, Dsg3, Dynlt3, Eapp, Ebf1, Ebf2, Ecel1, Efhd1, Efna5, Efnb2, Egr3, Egr4, Eif4e3, Elavl2, Elf4, Elfn1, Emx1, Emx2, En1, En2, Eomes, Epas1, Epha10,
Ephb3, Epm2a, Evx1, Evx2, Extl1, Ezh2, F9, Fam3b, Fat3, Fat4, Fbxl4, Fbxo33, Fbxw4, Fev, Fezf1, Fezf2, Fgf12, Fgf16, Fgf3, Fgf8, Fgf9, Fgfr3, Filip1l, Fis1, Fli1,
Flrt2, Flt1, Fmo4, Fndc3a, Foxa1, Foxa2, Foxb1, Foxb2, Foxc1, Foxc2, Foxd1, Foxd2, Foxd4, Foxe3, Foxf2, Foxg1, Foxl1, Foxl2, Foxq1, Frmpd4, Fst, Fundc1, Fzd8, G2e3, Gabbr2,
Gad1, Gad2, Galnt5, Gata2, Gata3, Gata4, Gata6, Gbe1, Gdf7, Gdnf, Gemin8, Gfi1, Gfra2, Glipr1, Glipr1l1, Glul, Gml, Gmppa, Gne, Gpam, Gpr132, Gpr139, Grb10, Grhl2, Gria1,
Gria3, Grid1, Gsc, Gsx1, Gsx2, Hand2, Haus8, Hdgfl1, Helb, Helt, Hes7, Hexb, Hlx, Hmga2, Hmx1, Hmx2, Hmx3, Hnf1b, Hoxa10, Hoxa11, Hoxa13, Hoxa2, Hoxa4, Hoxa5, Hoxa7,
Hoxb13, Hoxb2, Hoxb3, Hoxb6, Hoxb8, Hoxb9, Hoxc10, Hoxc11, Hoxc12, Hoxc13, Hoxc4, Hoxc6, Hoxc8, Hoxd1, Hoxd11, Hoxd13, Hoxd3, Hoxd8, Hoxd9, Hpdl, Hpse2, Hrk, Hsf2, Hspa2, Id2,
Idi1, Ier5, Igfbp5, Ihh, Il7, Immp2l, Insig1, Insm1, Ipmk, Irx1, Irx2, Irx3, Irx5, Isl1, Isl2, Isx, Itga4, Itgbl1, Kalrn, Kcna1, Kcnn2, Kcnt2, Kcnv1, Kctd1, Kctd16,
Kif26a, Kif2b, Klf13, Klhl13, Mafa, Krt80, Krtap5-2, L3mbtl4, Lbx1, Ldb2, Lef1, Lhx1, Lhx2, Lhx3, Lhx4, Lhx5, Lhx6, Lhx8, Lhx9, Lig4, Lin28b, Lin7c, Tbx1, Llgl1, Lmbrd1,
Lmx1a, Lmx1b, Lpin1, Lrfn5, Lrp1b, Lrrc20, Lrrc4c, Lrriq3, Lrrn3, Luzp2, Luzp4, Lyl1, Maf, Mafb, Mageb16, Mageb18, Maml3, Manea, Map3k4, Map3k7, Mapre2, Ebf3, Matn1, Mcf2, Mctp2,
Meis1, Meis2, Mex3b, Micall2, Mn1, Mnx1, Mospd2, Mpdz, Msx1, Msx2, Mylk, Myo5b, Myom2, Myt1l, Nbea, Ncam2, Neto1, Neurod2, Neurog1, Neurog2, Nfatc1, Nfia, Nfib, Nfix, Nhsl2,
Nkx2-1, Nkx2-2, Nkx2-3, Nkx2-4, Nkx2-5, Nkx3-2, Nkx6-1, Nkx6-2, Nlgn1, Nnt, Nog, Nol4, Nova1, Npas2, Npas3, Npnt, Nptx1, Nr1d2, Nr2e1, Nr2f1, Nr2f2, Nr4a2, Nr4a3, Nr5a1, Nrn1,
Nrp1, Nrsn1, Ntm, Ntn1, Ntrk3, Nuf2, Olfm3, Olig2, Onecut1, Onecut2, Onecut3, Osr1, Osr2, Otc, Otp, Otx1, Otx2, Pak6, Pappa, Pax1, Pax2, Pax3, Pax5, Pax7, Pax9,
Pcdh10, Pcdh11x, Pcdh17, Pcdh19, Pcdh20, Pclo, Pde10a, Pde6b, Pdha1, Pdx1, Pfdn4, Pi16, Pign, Pitx1, Pitx2, Pja1, Pkdcc, Pknox2, Plekha6, Plxnc1, Plxnd1, Pmepa1, Polr3k, Pou3f1, Pou3f2,
Pou3f3, Pou3f4, Ppfia2, Prdm12, Prdm13, Prdm16, Prdm6, Prdm8, Rax, Prox1, Prrx1, Ptf1a, Ptprg, Pwp1, Rab11fip2, Rab20, Rab28, Ralyl, Rapgef2, Rasgrf1, Rassf10, Rbm38, Rdx, Reep3, Reln,
Rfx4, Rgma, Rhou, Rictor, Rims2, Ripk2, Rnf220, Rpap2, Rpe65, Rpia, Rps24, Rpusd4, Rrp15, Rtn4rl1, Sall3, Satb2, Satl1, Sbf1, Scarf2, Scml2, Scrt1, Sema3c, Sema3d, Sema5b, Sema6a,
Sfmbt2, Sp5, Sftpd, Sgpp2, Sh3pxd2b, Sh3rf1, Shox2, Sim1, Sim2, Six1, Six2, Slc15a4, Slc22a13, Slc24a3, Slc25a4, Slc38a11, Slc39a10, Slco3a1, Slitrk1, Smad2, Smarca2, Snx16, Sobp, Sox1, Sox14,
Sox17, Sox21, Sox4, Sox6, Sox9, Sp140, Sp4, Sp8, Sp9, Spag16, Spock3, St3gal1, Stox2, Stx18, Supt3, Syngr2, Syt12, Tacr1, Taf1b, Tal1, Tapt1, Tasp1, Tbca, Tbx15, Tbx18,
Tbx2, Tbx4, Tbx5, Tceanc, Tcf21, Tchh, Tecrl, Thoc2, Tle1, Tle3, Tlx1, Tlx2, Tlx3, Tmeff2, Tmem114, Tmem132c, Tmem132e, Tmem182, Tmem47, Tox2, Trank1, Trdn, Trhde, Trim52, Tshz3,
Ttll1, Tusc1, Twist1, Txndc11, Uba1, Ube2e2, Ube2l6, Unc45b, Uncx, Uqcrb, Usp47, Vgll2, Vgll3, Vps11, Vstm2b, Vwa5b1, Wdr11, Wdr44, Wnt1, Wnt10b, Wnt5a, Wnt6, Wnt7b, Wnt8b, Wt1,
Zbbx, Zc3h15, Zfpm2, Zic1, Zic2, Zic4, Zkscan2, Zmiz1, Znrf3

Study: PMID:27304074
